Set: BIOCARTA_CDK5_PATHWAY
Species: Homo sapiens
Database: MSigDB 2026.2.Hs, BioCarta pathways
Description: Phosphorylation of MEK1 by cdk5/p35 down regulates the MAP kinase pathway. Map kinases transduce responses to extracellular signals by a variety of routes, and communicate with other pathways through extensive crosstalk networks. A closely studied Map kinase cascade originates with tyrosine kinase activation, and activation of Ras. Ras activates Raf, Raf activates the Map kinase kinases Mek1 and Mek2 and these kinases activate downstream Map kinases like Erk1 and Erk2. Erk1 and Erk2 in turn activate transgenes like p35 through the Map kinase activated transcription factor EGR-1. Mek1 plays a central role in many different Map kinase pathways. Factors that activate Mek1 include growth factors like NGF, cytokines, chemokines, and phorbol ester, resulting in cellular proliferation and survival. Mek1 activation may also play a role in differentiation in neuronal tissues. In cultured neuronal PC-12 cells, NGF induces neurite outgrowth via Mek1 and the map kinase pathway. Constitutive activation of Mek1 can transform cells and may play a role in cancer. The crucial role of Mek1 in a variety of pathways including cellular transformation suggests that the cell must tightly regulate its activity. Cdk5 is a kinase that regulates the activity of Mek1. Although Cdk5 is a member of the cyclin-dependent kinase gene family, the activity of Cdk5 does not appear to be regulated by cyclins, but is activated by association with p35. Cdk5 does not act as a checkpoint kinase to regulate cell cycle progression, but acts as a regulatory kinase involved in other post-mitotic processes such as neuronal activity such as neuronal migration during development and neurite outgrowth. Mice lacking Cdk5 exhibit defects in neuronal development. One target of Cdk5 is Mek1. Phosphorylation of Mek1 by Cdk5 represses Mek1 activity and blocks downstream cellular responses. The activation of p35 by Map kinase pathways followed by deactivation of Map kinase signaling by the Cdk5/p35 complex completes the loop of a feedback circuit to terminate Map kinase signaling.

Members (13):
KLK2 MAPK3 NGFR RAF1 NGF MAPK1 MAP2K1 EGR1 HRAS MAP2K2 CDK5R1 DPM2 CDK5
